Compound: HYCANTHONE
Species: Homo sapiens
Database: DGIdb

Targets (19):
- APEX1 (apurinic/apyrimidinic endodeoxyribonuclease 1): DTC
- AR (androgen receptor): DTC
- ATXN2 (ataxin 2): DTC
- CYP1A2 (cytochrome P450 family 1 subfamily A member 2): DTC
- CYP2C19 (cytochrome P450 family 2 subfamily C member 19): DTC
- CYP2C9 (cytochrome P450 family 2 subfamily C member 9): DTC
- CYP2D6 (cytochrome P450 family 2 subfamily D member 6 (gene/pseudogene)): DTC
- CYP3A4 (cytochrome P450 family 3 subfamily A member 4): DTC
- FEN1 (flap structure-specific endonuclease 1): DTC
- HIF1A (hypoxia inducible factor 1 subunit alpha): DTC
- HTT (huntingtin): DTC
- IDH1 (isocitrate dehydrogenase (NADP(+)) 1): DTC
- MGMT (O-6-methylguanine-DNA methyltransferase): NCI
- NFE2L2 (NFE2 like bZIP transcription factor 2): DTC
- POLB (DNA polymerase beta): DTC
- POLI (DNA polymerase iota): DTC
- PPARD (peroxisome proliferator activated receptor delta): DTC
- RAD52 (RAD52 DNA repair protein): DTC
- RAD54L (RAD54 like): DTC
